# odontoblast

Organism: Danio rerio
Source: FishEnrichr library Anatomy GeneRIF Predicted zscore
Set type: genes predicted for the term from their co-expression with genes already linked to it

Genes (32):
- cemip2 (cell migration inducing hyaluronidase 2)
- lama1 (laminin subunit alpha 1)
- crabp2a (cellular retinoic acid binding protein 2, a)
- vangl2 (VANGL planar cell polarity protein 2)
- tp63 (tumor protein p63)
- ism1 (isthmin 1)
- notch3 (notch receptor 3)
- alcamb (activated leukocyte cell adhesion molecule b)
- wnt5b (wingless-type MMTV integration site family, member 5b)
- wls (Wnt ligand secretion mediator)
- gpc4 (glypican 4)
- frem1b (Fras1 related extracellular matrix 1b)
- gli2a (GLI family zinc finger 2a)
- bmp3 (bone morphogenetic protein 3)
- epha4a (eph receptor A4a)
- ihhb (Indian hedgehog signaling molecule b)
- cd2ap (CD2 associated protein)
- dlx3b (distal-less homeobox 3b)
- amotl2a (angiomotin like 2a)
- net1 (neuroepithelial cell transforming 1)
- sec31a (SEC31 homolog A, COPII coat complex component)
- smo (smoothened, frizzled class receptor)
- dld (deltaD)
- lamb1a (laminin subunit beta 1a)
- fzd7b (frizzled class receptor 7b)
- dusp6 (dual specificity phosphatase 6)
- cav1 (caveolin 1)
- sparc (secreted protein, acidic, cysteine-rich (osteonectin))
- yap1 (Yes1 associated transcriptional regulator)
- tfap2c (transcription factor AP-2 gamma (activating enhancer binding protein 2 gamma))
- bmp2a (bone morphogenetic protein 2a)
- fgfr1a (fibroblast growth factor receptor 1a)
